type B pancreatic cell proliferation
Danio rerio, ZFIN single-gene phenotypes, by affected structure or process

The multiplication or reproduction of pancreatic B cells, resulting in the expansion of an pancreatic B cell population. Pancreatic B cell are cells of the pancreas that secrete insulin.

Identifier: GO:0044342
Synonyms: pancreatic B cell proliferation; pancreatic beta cell proliferation
Parent terms: is a epithelial cell proliferation
Aspect: biological process

Genes whose perturbation gives this phenotype (3):
- lepr (leptin receptor): (increased occurrence) lepr<sa1508/sa1508>; vu513Tg ZDB-PUB-160224-3
- mnx1 (motor neuron and pancreas homeobox 1): (disrupted) m1018Tg; nl1Tg + MO2-mnx1 ZDB-PUB-111114-14
- pdx1 (pancreatic and duodenal homeobox 1): (disrupted) m1018Tg; nl1Tg + MO1-pdx1 ZDB-PUB-111114-14
